Organism: Gallus gallus
Source: Gene Ontology annotations
Aspect: biological process
Evidence codes: IBA biological aspect of ancestor; IEA electronic annotation

Genes annotated directly (2):
- CARD9 (caspase recruitment domain family member 9): involved in, IEA
- NFKBIZ (NFKB inhibitor zeta): involved in, IEA

Genes annotated directly: involved in, IBA (33):
A0A8V0ZXT0, A0A8V0ZYR1, A0A8V1A3W0, A0A1D5PIR0, CRCBL, A0A8V0XDT2, A0A8V0XA34, A0A8V0XKY1, A0A8V0XL71, A0A8V0XAD3, IL2RB, A0A8V0XE86, A0A8V0XA79, A0A8V1A2X7, A0A8V0XA97, A0A8V1A3P2, A0A8V0XL67, CSF2RB, A0A8V0XH58, A0A8V1AB17, A0A8V1A609, A0A8V0XE96, A0A8V0XJY0, A0A8V1A7S7, A0A8V0XKS3,
IL9R, A0A8V1A2Y7, A0A8V0XGU7, P20763, A0A8V0XKX6, A0A8V0ZXR0, A0A8V0XL81, A0A8V0XE11

Further genes annotated to more specific terms (11):
- A0A8V0XEJ0
- A0A8V0XEJ5
- C1QA (complement C1q A chain)
- C1S (complement C1s)
- CD81 (CD81 molecule)
- HSPD1 (heat shock protein family D (Hsp60) member 1)
- KIAA1841 (KIAA1841)
- MSH2 (mutS homolog 2)
- NBN (nibrin)
- P01875
- RNF8 (ring finger protein 8)

GO term: immunoglobulin mediated immune response
An immune response mediated by immunoglobulins, whether cell-bound or in solution.
Identifier: GO:0016064
Synonyms: antibody-mediated immune response
Parent terms: is a B cell mediated immunity
Child terms with annotated genes: immunoglobulin production involved in immunoglobulin-mediated immune response (6); humoral immune response mediated by circulating immunoglobulin (6)
